nasopharyngitis
Danio rerio, Alliance of Genome Resources disease annotations

A nasopharyngeal disease which involves inflammation of the nasal passages and upper part of the pharynx.

Identifier: DOID:10460
Synonyms: chronic nasopharyngitis; nasopharyngitides
Parent terms: is a pharyngitis; is a nasopharyngeal disease
Evidence codes: IEA electronic annotation

Associated genes (1):
- ptch1 (patched 1): marker via orthology, IEA based on PTCH1 (Hsa)
